Organism: Homo sapiens
Source: ChEA3, GTEx co-expression library
Content: the 300 genes whose expression follows the factor's most closely across GTEx samples

Co-expressed genes (300):
SBK2 BMP10 MYL4 MYH6 PAM MYL7 TBX5 NALF2 LINC01880 ITGB1BP2 NPPA LINC01954 TBX20 OR10P1 HCN4 WASHC2EP ACTC1 CORIN PXDNL SBK3 TNNT2 MYLK3 MYBPHL ANKRD1 PRKAG2
CIB2 NMRK2 NKX2-5 TRIM55 IGSF5 SCN5A CASQ2 MYOZ2 MYBPC3 PRR32 POPDC2 NPPB FITM2 RYR2 DAND5 BPIFB2 ASPG RBPMS2 SHD NEBL NTMT2 TMT1B TECRL KRABD3 ADAMTS7
NAV2-AS2 PLA2G5 HSPB3 MIR4432HG CISTR ATP2A2 NPY6RP MYZAP FABP3 PKP2 NRTN DKK3 GLYATL2 LAPTM4B CSRP3 SLC4A3 NDUFAB1 LINC02517 RABGAP1L SLC25A4 OTOGL TNNI3K TMEM182 ALPK2 CRIP2
UQCRB ADPRHL1 OXCT2P1 RILPL1 CYP2J2 MIR208A LINC00881 HRC SLC8A1 SLC41A1 SSTR5-AS1 DOK7 LPAR3 MUC5B SSTR5 CCDC141 WNK2 HSPB7 TENM2 DHRS7C TCN1 CDH2 RD3L MUC7 IDH3A
NDUFA11 EIF1B INKA2-AS1 ATP5MC3 C6orf58 COG5 CYCS ATP5PD TNNI3 SMPX NDUFA8 B3GLCT SYNPO2L ATP5MC1 UQCRH GRXCR2 LINC02502 PDHA1 ADAMTSL2 HHATL MDH1 CHRNE NES CACNA1C-IT2 CRYAB
NDUFA1 CSDC2 LDB3 PPIL1 MTUS2 COXFA4 COX7B USP28 KLHL31 GXYLT2 COX6B1 LINC01629 ATP5MG CRACR2A GATA4 LINC00458 COX7C FGF12 ZG16B ATP5PF MGAT5 MLYCD MPP3 MYOM2 NDUFA12
NDUFA6 HSPB2 PTDSS1 RBM20 SLITRK6 CKMT2 UQCC2 CRISP3 SRL MIPEP NDUFB1 GATB TCAP IDI2-AS1 MFN2 TSPAN18 CHPT1 PLCXD3 GJA3 TIMM21 EXOG TENT5A PHB1 C1orf105 ATP5PO
C14orf180 LINC00327 NDUFB3 FBXO40 RNF207 GOT1 ERCC1 OVAAL LYZ COX5B NDUFC1 GPD1L FHOD3 ARMH3 UQCR11 UQCRHL BOLA3 XIRP1 PIP TRAK1 COX8A CPT1B ATP5PB CHCHD10 EDA
BCO2 ATP5F1B ATP5F1A NDUFS6 HACD1 HADHB NDUFB6 NDUFA13 GSG1L UNC5B-AS1 ATP5MF ADGRD1 KCNIP2 ATP5F1C FAM216B NT5DC2 VSTM2L COMMD1 POTEI NDUFS5 TIMMDC1 ASAH1 LRRC26 MPC1 COX5A
COX7A1 TMEM178B NUDT8 SCN10A ODAM SGCG PLN TPM1 S100A1 B3GALT2 MSRB2 RPS2P32 ACTN2 MB VWDE FH MTIF3 PPARGC1A SDHA DIRAS1 MCRS1 MTCP1 ACO2 UNC45B KLHL7
NNT ADRB1 SLC25A11 CHRM2 KRABD2 STATH UQCRC2 CCDC8 PRH1 PRADC1 MAPKAPK2 CCL28 DESI1 ATP5ME SMIM30 CHST9 FAM78A KGD4 TMOD1 CISD1 LMOD2 STYXL2 LHFPL7 SLPI DSCAS
BAMBI NDUFB2 UQCRC1 MT1HL1 UQCRQ DMAC1 NTN1 CPNE5 PRKACA LPO OXCT1 LRRFIP2 IMMT NDUFS8 HTRA3 NHLRC2 PDLIM5 MYOM1 LRRC10 PCOLCE2 ATP5MK LINC00397 CRPPA COX4I1 NDUFV3

Transcription factor: NKX26
